Gene set: tlr6
Species: Homo sapiens
Database: Harmonizome dataset GeneRIF Biological Term Annotations
Description: toll-like receptor 6. The protein encoded by this gene is a member of the Toll-like receptor (TLR) family which plays a fundamental role in pathogen recognition and activation of innate immunity. TLRs are highly conserved from Drosophila to humans and share structural and functional similarities. They recognize pathogen-associated molecular patterns (PAMPs) that are expressed on infectious agents, and mediate the production of cytokines necessary for the development of effective immunity. The various TLRs exhibit different patterns of expression. This receptor functionally interacts with toll-like receptor 2 to mediate cellular response to bacterial lipoproteins. A Ser249Pro polymorphism in the extracellular domain of the encoded protein may be associated with an increased of asthma is some populations.[provided by RefSeq, Jan 2011] (NCBI Entrez Gene Database, 10333)
Set type: biological term
Association: gene-biological term associations from literature-supported statements describing functions of genes
Measurement: association by literature curation

Genes (18):
CCN2, CD14, HIF1A, IL17A, MAP3K8, MYD88, NDUFA2, NFKB1, TLR1, TLR10, TLR2, TLR3, TLR4, TLR5, TLR6, TLR7, TLR8, TLR9
